dystroglycan binding
Homo sapiens, Harmonizome dataset GO Molecular Function Annotations 2015

Interacting selectively and non-covalently with dystroglycan. Dystroglycan is glycoprotein found in non-muscle tissues as well as in muscle tissues, often in association with dystrophin. The native dystroglycan cleaved into two non-covalently associated subunits, alpha (N-terminal) and beta (C-terminal). (Gene Ontology, GO_0002162)

Link: http://amigo.geneontology.org/amigo/term/GO:0002162
Set type: molecular function

Genes (7):
- AGR2 (anterior gradient 2, protein disulphide isomerase family member)
- DAG1 (dystroglycan 1)
- DMD (dystrophin)
- VCL (vinculin)
- MAP2 (microtubule associated protein 2)
- AGRN (agrin)
- AGR3 (anterior gradient 3, protein disulphide isomerase family member)
